Organism: Drosophila melanogaster
Source: FlyEnrichr library GO Cellular Component 2018
Set type: genes annotated to a Gene Ontology cellular component

Genes (63):
Bka, bys, CG10909, CG11030, CG11920, CG12288, CG12301, CG12325, CG13097, CG1542, CG1671, CG17652, CG1789, CG2260, CG2875, CG2972, CG3008, CG3224, CG3527, CG3594, CG3735, CG3817, CG4554, CG4866, CG5033,
CG5645, CG6712, CG6724, CG6769, CG7006, CG7246, CG7728, CG8064, CG8461, CG8939, CG9799, dbe, eIF6, Fib, hoip, Ip259, l(2)34Fd, l(2)k09022, l(2)k09848, l(3)07882, l(3)72Dn, LTV1, Mat89Ba, Nnp-1, nop5,
Nop56, ppan, Rbm13, RIOK1, RIOK2, Rlb1, RpS7, Rrp5, Sas10, Tsr1, U3-55K, wcd, Wdr37

Gene list: preribosome (GO:0030684)
